Organism: Homo sapiens
Source: Harmonizome dataset HMDB Metabolites of Enzymes
Set type: metabolite
Association: protein-metabolite associations by manual literature curation
Measurement: association by literature curation

Genes (34):
- APOA1 (apolipoprotein A1)
- LIPG (lipase G, endothelial type)
- APOA4 (apolipoprotein A4)
- DGAT1 (diacylglycerol O-acyltransferase 1)
- APOB (apolipoprotein B)
- DGAT2 (diacylglycerol O-acyltransferase 2)
- LPL (lipoprotein lipase)
- LIPE (lipase E, hormone sensitive type)
- PNPLA4 (patatin like domain 4, phospholipase and triacylglycerol lipase)
- SLC27A1 (solute carrier family 27 member 1)
- MOGAT1 (monoacylglycerol O-acyltransferase 1)
- MGLL (monoglyceride lipase)
- LIPC (lipase C, hepatic type)
- APOA5 (apolipoprotein A5)
- MOGAT2 (monoacylglycerol O-acyltransferase 2)
- APOE (apolipoprotein E)
- CES1 (carboxylesterase 1)
- CPT1A (carnitine palmitoyltransferase 1A)
- APOC3 (apolipoprotein C3)
- PLB1 (phospholipase B1)
- LIPA (lipase A, lysosomal acid type)
- MTTP (microsomal triglyceride transfer protein)
- CETP (cholesteryl ester transfer protein)
- LIPF (lipase F, gastric type)
- PNLIPRP2 (pancreatic lipase related protein 2 (gene/pseudogene))
- CD36 (CD36 molecule (CD36 blood group))
- CPT2 (carnitine palmitoyltransferase 2)
- PNPLA3 (patatin like domain 3, 1-acylglycerol-3-phosphate O-acyltransferase)
- MOGAT3 (monoacylglycerol O-acyltransferase 3)
- PNLIPRP1 (pancreatic lipase related protein 1)
- PNLIP (pancreatic lipase)
- CPT1B (carnitine palmitoyltransferase 1B)
- CEL (carboxyl ester lipase)
- P4HB (prolyl 4-hydroxylase subunit beta)

Set: TG(16:0/22:4(7Z,10Z,13Z,16Z)/22:5(4Z,7Z,10Z,13Z,16Z))
Link: http://www.hmdb.ca/metabolites/HMDB44437
